Epilepsy nocturnal frontal lobe type
Homo sapiens, Enrichr library Rare Diseases AutoRIF Gene Lists

Set type: genes associated with a disease
Resource: https://amp.pharm.mssm.edu/geneshot/

Genes (25):
- KCNT1 (potassium sodium-activated channel subfamily T member 1)
- CA2 (carbonic anhydrase 2)
- PNKD (PNKD metallo-beta-lactamase domain containing)
- NAV1 (neuron navigator 1)
- FOS (Fos proto-oncogene, AP-1 transcription factor subunit)
- LGI1 (leucine rich glioma inactivated 1)
- SCN1B (sodium voltage-gated channel beta subunit 1)
- PDC (phosducin)
- KY (kyphoscoliosis peptidase)
- EPM2A (EPM2A glucan phosphatase, laforin)
- GABRG2 (gamma-aminobutyric acid type A receptor subunit gamma2)
- CABP4 (calcium binding protein 4)
- SCN1A (sodium voltage-gated channel alpha subunit 1)
- TG (thyroglobulin)
- KCNQ3 (potassium voltage-gated channel subfamily Q member 3)
- KCNQ2 (potassium voltage-gated channel subfamily Q member 2)
- KCNA1 (potassium voltage-gated channel subfamily A member 1)
- CAV1 (caveolin 1)
- C2 (complement C2)
- MAL (mal, T cell differentiation protein (MAL blood group))
- CHRNB2 (cholinergic receptor nicotinic beta 2 subunit)
- MECP2 (methyl-CpG binding protein 2)
- MARCO (macrophage receptor with collagenous structure)
- CHRNA4 (cholinergic receptor nicotinic alpha 4 subunit)
- CHRNA2 (cholinergic receptor nicotinic alpha 2 subunit)
